Disease: Cor pulmonale
Species: Danio rerio
Database: Alliance of Genome Resources disease annotations
Description: A congestive heart failure that involves a failure of the right side of the heart and is characterized by an enlargement of the right ventricle of the heart as a response to increased resistance or high blood pressure in the lungs.
Identifier: DOID:8515
Synonyms: cardiopulmonary disease; pulmonary heart disease
Parent terms: is a congestive heart failure
Child terms with annotated genes: chronic pulmonary heart disease (29)
Evidence codes: IEA electronic annotation

Associated genes (2):
- tnfa (tumor necrosis factor a (TNF superfamily, member 2)): marker via orthology, IEA based on TNF (Hsa)
- tnfb (tumor necrosis factor b (TNF superfamily, member 2)): marker via orthology, IEA based on TNF (Hsa)

Further genes annotated to more specific terms (29):
adora2aa, adora2ab, atp13a3, bmpr2a, bmpr2b, capns1a, capns1b, cav1, fbxo32, fgfr2, id1, il6, kcnk3a, kcnk3b, mfn1a, mfn1b, mfn2, pparg, ptgis, ryr1a, ryr1b, slc6a4a, slc6a4b, smad9, sox17,
trim63a, trim63b, vip, vipb
